Organism: Homo sapiens
Source: KEA3, GTEx.coexp library
Content: genes co-expressed with the kinase across GTEx samples

Co-expressed genes (300):
CDT1, CAPRIN1, TIMELESS, CSNK1G1, RACGAP1, TCF3, LEKR1, ZNF730, MIS18A, NCAPH, OIP5, PKMYT1, NUF2, TTK, CDKN3, GMPS, CKAP2, KIF24, ZNF367, CNOT1, USP1, CDC25C, ZNF724, LRRIQ3, MCM8,
RUMY4, BUB3, RPL26L1, ECT2, MCM2, SUZ12, TIPIN, AURKA, ASF1B, KIF18B, BEND4, HMMR, CCDC34, CENPL, EXOSC3, TRAIP, PIF1, NEIL3, XRCC2, BIRC5, VCF1, LYAR, CCNF, KPNA2, KIF14,
CEP72, GTSE1, PBK, RMI2, ORC1, CIP2A, ZNF695, SKA3, AURKB, PRR11, ARHGAP11A, SUPT16H, FEN1, FANCD2, G2E3, CHAF1A, C5orf34, FANCM, SGO2, CDK1, DIAPH3, NUDT1, RRM2, FAM111B, RAD51AP1,
UBE2S, DEPDC1, ZWINT, ESCO2, HYLS1, PRIM1, SPAG5, KIF2C, GSTCD, ZGRF1, HELLS, HROB, CDC6, CDC20, KIF4A, DNMT1, TROAP, MYBL2, DBF4, RORA-AS1, TOPBP1, MTFR2, TEDC2, CENPE, HJURP,
E2F7, CNTRL, DTL, HASPIN, POLD1, XRCC6, KIF20A, SUV39H2, AUNIP, VRK1, PLK1, EME1, YEATS4, MCM5, TMEM277P, CENPW, UTP18, CCNA2, STRBP, NCAPG2, KIF15, ZWILCH, RUMY2, FBXO43, BRCA2,
MAD2L1, CLSPN, TMPO-AS1, CEP152, TRIP13, C3orf38, RFC3, SPATA3-AS1, KIFC1, WDR54, SGO1, CENPU, C18orf54, NCAPG, DEPDC1B, PSMG1, C4orf46, CCDC138, RCC1, ORC6, PIMREG, NUP155, RANBP1, CEP76, GINS4,
DDIAS, CKAP2L, RAD17, SHCBP1, LRR1, NUP62, IQGAP3, ALYREF, BUB1, KNTC1, RFC4, CDCA3, GINS2, KIF2A, DDX39A, KNL1, TH2LCRR, CENPM, TFAM, UBE2T, TPX2, CDC45, CCDC15, CCNB1, TYMS,
CCDC150, PCNA, NDC1, BORA, MKI67, CDCA8, BUB1B, CENPK, CETN3, MSL3B, EXOSC9, MCM3, MELK, NSD2, CENPH, PSMC3IP, ERCC6L, KIF11, SMC6, FIRRM, DMC1, CCNB2, LMNB1-DT, LMNB2, CSE1L,
POLR2D, SPDL1, POLH, EZH2, CEP55, RNASEH2A, ATAD2, SPC25, TFDP1, SLBP, PCLAF, NDC80, MCM6, HAUS6, CENPF, H2AZ1, MASTL, GINS1, MMS22L, ZNF318, CHEK1, PTTG1, CCDC18, CENPA, ATAD5,
SMC2, FOXM1, WDR76, ZBTB32, GEN1, EFCAB11, FANCI, BRCA1, HAUS8, KIF18A, ACTL6A, POC1A, RAD51, CCDC77, NUSAP1, CDCA2, FANCA, FIP1L1, ITPRIPL1, MCM10, ASPM, TICRR, CKS2, RAD54L, STIL,
KIF20B, CDC25A, UBE2N, DLGAP5, SKA1, CENPI, CCT2, RUMY1, CBX3, SENP1, TOP2A, RAE1, ZNF492, CDCA5, CNOT10, SMC4, KIAA0586, TDP1, MSH5, KHSRP, FBXO5, CCNE1, MND1, LINC01685, HMGB2,
FANCB, INTS7, POLQ, CSTF3-DT, CPSF3, PAICS, KPNB1, PRC1, RAN, BRIP1, DSN1, ZNF829, SPC24, NCAPD2, KIF23, SASS6, POLE2, MCM4, WDHD1, EXO1, NUP188, UBE2C, LINC01572, NEK2, RFWD3

Kinase: PLK4 (polo like kinase 4)
